# Adipose-L1-Monocyte

Organism: Homo sapiens
Source: Enrichr library Azimuth 2023
Set type: marker genes of a cell type
Resource: https://azimuth.hubmapconsortium.org/

Genes (9):
- RNF144B (ring finger protein 144B)
- CSF3R (colony stimulating factor 3 receptor)
- SLC11A1 (solute carrier family 11 member 1)
- IL1B (interleukin 1 beta)
- SAMSN1 (SAM domain, SH3 domain and nuclear localization signals 1)
- FCN1 (ficolin 1)
- CTSS (cathepsin S)
- COTL1 (coactosin like F-actin binding protein 1)
- KYNU (kynureninase)
